# hydrolase activity, acting on carbon-nitrogen (but not peptide) bonds

Organism: Danio rerio
Source: Gene Ontology annotations
Aspect: molecular function
Evidence codes: IEA electronic annotation

Catalysis of the hydrolysis of any carbon-nitrogen bond, C-N, with the exception of peptide bonds.

Genes annotated directly: enables, IEA (9):
amdhd1 amdhd2 cad crmp1 dpysl2a dpysl2b dpysl3 dpysl4 zgc:103559

Further genes annotated to more specific terms (79):
cdadc1, mthfd2l, nit2, park7, allc, adarb2, si:ch211-256m1.8, cdaa, acy1, afmid, hdac10, adad2, ddah2, si:dkey-103j14.5, ntaq1, aspg, ada, qrsl1, adad1, tgm8, adarb1b, si:dkey-25e12.3, acer3, gls2b, adar,
ampd2a, hdac1, acy3.1, sirt2, zgc:103586, hdac7a, ada2a, faah2a, ntan1, zgc:153169, asah2, hdac3, pglyrp6, ada2b, ampd3a, urahb, ampd2b, arg1, oplah, dclre1b, hdac9b, dclre1a, pm20d1.2, pm20d1.1, adat2,
glsa, pigl, glsl, sirt5, acy3.2, adarb1a, uraha, im:6906574, hdac5, faah2b, dpep1, hdac11, hdac4, mapda, pter, padi2, ctps1a, gch1, gls2a, asrgl1, mthfd1a, glsb, ngly1, gnpda2, cited1,
lacc1, hdac8, aspa, acer2

Identifier: GO:0016810
Parent terms: is a hydrolase activity
Child terms with annotated genes: hydrolase activity, acting on carbon-nitrogen (but not peptide) bonds, in linear amides (50); hydrolase activity, acting on carbon-nitrogen (but not peptide) bonds, in cyclic amides (14); hydrolase activity, acting on carbon-nitrogen (but not peptide) bonds, in linear amidines (4); hydrolase activity, acting on carbon-nitrogen (but not peptide) bonds, in cyclic amidines (21); deaminase activity (19)
